Apoptosis suppressors, FerrDb: gene and evidence
Organism: Homo sapiens

CIB1: GOBP: negative regulation of apoptotic process [CIB1 inhibits Apoptosis; go]
FOXB1: GOBP: negative regulation of apoptotic process [FOXB1 inhibits Apoptosis; go]
TWIST2: GOBP: negative regulation of apoptotic process [TWIST2 inhibits Apoptosis; go]
ZFAND6: GOBP: negative regulation of apoptotic process [ZFAND6 inhibits Apoptosis; go]
HSPA5: GOBP: negative regulation of apoptotic process [HSPA5 inhibits Apoptosis; go]
YBX3: GOBP: negative regulation of apoptotic process [YBX3 inhibits Apoptosis; go]
PRKCI: GOBP: negative regulation of apoptotic process [PRKCI inhibits Apoptosis; go]
SOX9: GOBP: negative regulation of apoptotic process [SOX9 inhibits Apoptosis; go]
CIAPIN1: GOBP: negative regulation of apoptotic process [CIAPIN1 inhibits Apoptosis; go]
CCN1: GOBP: negative regulation of apoptotic process [CCN1 inhibits Apoptosis; go]
HELLS: GOBP: negative regulation of apoptotic process [HELLS inhibits Apoptosis; go]
TMEM14A: GOBP: negative regulation of apoptotic process [TMEM14A inhibits Apoptosis; go]
MMP9: GOBP: negative regulation of apoptotic process [MMP9 inhibits Apoptosis; go]
RHOA: GOBP: negative regulation of apoptotic process [RHOA inhibits Apoptosis; go]
MTDH: GOBP: negative regulation of apoptotic process [MTDH inhibits Apoptosis; go]
PLAUR: GOBP: negative regulation of apoptotic process [PLAUR inhibits Apoptosis; go]
BARHL1: GOBP: negative regulation of apoptotic process [BARHL1 inhibits Apoptosis; go]
HSPB6: GOBP: negative regulation of apoptotic process [HSPB6 inhibits Apoptosis; go]
PRKN: GOBP: negative regulation of apoptotic process [PRKN inhibits Apoptosis; go]
CAMK1D: GOBP: negative regulation of apoptotic process [CAMK1D inhibits Apoptosis; go]
ALKBH1: GOBP: negative regulation of apoptotic process [ALKBH1 inhibits Apoptosis; go]
PRAMEF33: GOBP: negative regulation of apoptotic process [PRAMEF33 inhibits Apoptosis; go]
CX3CL1: GOBP: negative regulation of apoptotic process [CX3CL1 inhibits Apoptosis; go]
CHD8: GOBP: negative regulation of apoptotic process [CHD8 inhibits Apoptosis; go]
AGO4: GOBP: negative regulation of apoptotic process [AGO4 inhibits Apoptosis; go]
